Organism: Xenopus tropicalis
Source: Gene Ontology annotations
Aspect: molecular function
Evidence codes: IEA electronic annotation

Genes annotated directly (1):
- MGC147226 (uncharacterized protein MGC147226): enables, IEA

GO term: D-arabinitol 2-dehydrogenase activity
Catalysis of the reaction: D-arabinitol + NAD+ = D-ribulose + H+ + NADH.
Identifier: GO:0047038
Parent terms: is a oxidoreductase activity, acting on the CH-OH group of donors, NAD or NADP as acceptor
